intracellular protein localization
Danio rerio, ZFIN single-gene phenotypes, by affected structure or process

Any process in which a protein is transported to, or maintained in, a specific location.

Identifier: GO:0008104
Synonyms: cellular protein localisation; cellular protein localization; protein localisation
Parent terms: is a macromolecule localization
Child terms with annotated genes: intracellular protein transport (1); protein transport (12); protein localization to organelle (6); protein localization to cell surface (2); basal protein localization (1); apical protein localization (6); protein localization to membrane (14); protein localization to cell junction (5); protein localization to cell periphery (3)
Aspect: biological process

Genes whose perturbation gives this phenotype (9):
- hhip (hedgehog interacting protein): (arrested) AB + MO2-hhip + MO3-hhip ZDB-PUB-060616-49
- hspg2 (heparan sulfate proteoglycan 2): (disrupted) WT + MO1-hspg2 ZDB-PUB-090511-20
- ift80 (intraflagellar transport 80 homolog (Chlamydomonas)): (disrupted) AB + MO1-ift80 ZDB-PUB-100309-25
- kif17 (kinesin family member 17): (disrupted) AB/TU + MO1-kif17 ZDB-PUB-080306-29
- lamb1a (laminin subunit beta 1a): (disrupted) lamb1a<tg210/tg210> ZDB-PUB-100625-14
- mibp2 (muscle-specific beta 1 integrin binding protein 2): (disrupted) WT + MO1-mibp2 + MO2-mibp2 ZDB-PUB-100625-14
- rhoab (ras homolog gene family, member Ab): (disrupted) WT + MO1-rhoab ZDB-PUB-121206-29
- tdrd1 (tudor domain containing 1): (disrupted) tdrd1<fh244/fh244> ZDB-PUB-110713-60
- wnt5b (wingless-type MMTV integration site family, member 5b): (disrupted) WT + MO1-wnt5b ZDB-PUB-121206-29

Further genes annotated to more specific terms (44):
- agrn (agrin)
- arhgef7b (Rho guanine nucleotide exchange factor 7b)
- atp6ap1b (ATPase H+ transporting accessory protein 1b)
- b9d2 (B9 domain containing 2)
- cdh1 (cadherin 1, type 1, E-cadherin (epithelial))
- chata (choline O-acetyltransferase a)
- clrn1 (clarin 1)
- col8a1a (collagen, type VIII, alpha 1a)
- dctn1a (dynactin subunit 1a)
- dctn2 (dynactin subunit 2)
- dok7b (docking protein 7b)
- fis1 (fission, mitochondrial 1)
- grna (granulin a)
- hs2st1a (heparan sulfate 2-O-sulfotransferase 1a)
- ift122 (intraflagellar transport 122 homolog (Chlamydomonas))
- ift70 (intraflagellar transport 70)
- invs (inversin)
- iqcb1 (IQ motif containing B1)
- lama5 (laminin subunit alpha 5)
- lpin1a (lipin 1a)
- mfn2 (mitofusin 2)
- musk (muscle, skeletal, receptor tyrosine kinase)
- myo7aa (myosin VIIAa)
- nedd1 (NEDD1 gamma-tubulin ring complex targeting factor)
- nr4a1 (nuclear receptor subfamily 4, group A, member 1)
- ovol1a (ovo-like zinc finger 1a)
- pafah1b1b (platelet-activating factor acetylhydrolase 1b, regulatory subunit 1b)
- pigk (phosphatidylinositol glycan anchor biosynthesis, class K)
- pigu (phosphatidylinositol glycan anchor biosynthesis, class U)
- porcn (porcupine O-acyltransferase)
- prickle1b (prickle homolog 1b)
- ptprbl (protein tyrosine phosphatase receptor type B, like)
- rbm19 (RNA binding motif protein 19)
- rhov (ras homolog family member V)
- rnf121 (ring finger protein 121)
- sdc2 (syndecan 2)
- sec13 (SEC13 homolog, nuclear pore and COPII coat complex component)
- spg11 (SPG11 vesicle trafficking associated, spatacsin)
- tardbpb (TAR DNA binding protein b)
- trappc11 (trafficking protein particle complex subunit 11)
- uspl1 (ubiquitin specific peptidase like 1)
- vezt (vezatin, adherens junctions transmembrane protein)
- wnt11 (wingless-type MMTV integration site family, member 11)
- zfyve26 (zinc finger, FYVE domain containing 26)
